neural plate (part 2 of 3)
Danio rerio, Alliance of Genome Resources curated wild-type expression

Portion of tissue that is the earliest recognizable dorsal ectodermal primordium of the central nervous system present near the end of gastrulation before infolding to form the neural keel; consists of a thickened pseudostratified epithelium.

Identifier: ZFA:0000132
Parent terms: is a anatomical entity; is a portion of tissue
Child terms with annotated genes: proneural cluster (10); presumptive floor plate (15); anterior neural plate (50); posterior neural plate (198); midbrain hindbrain boundary neural plate (25); neural plate border (10)
Aspect: zebrafish anatomy

Genes expressed here, continued:
- fgfr1b: (Segmentation:1-4 somites, RNA in situ); (Segmentation:5-9 somites, RNA in situ); 1 more
- sox3: (Gastrula:Germ-ring, RNA in situ); (Gastrula:Shield, RNA in situ); 10 more
- wdr75: (Segmentation:10-13 somites, RNA in situ); (Segmentation:5-9 somites, RNA in situ); 1 more
- selenoh: (Segmentation:1-4 somites, RNA in situ); (Segmentation:10-13 somites, RNA in situ); 1 more
- yap1 (Yes1 associated transcriptional regulator): (Segmentation:10-13 somites, RNA in situ); (Segmentation:5-9 somites, RNA in situ); 1 more
- chst2b (carbohydrate sulfotransferase 2b): (Gastrula:Bud, RNA in situ)
- kirrel2 (kirre like nephrin family adhesion molecule 2): (Segmentation:10-13 somites, RNA in situ); (Segmentation:5-9 somites, RNA in situ); 1 more
- npm1a: (Segmentation:5-9 somites, RNA in situ); (Segmentation:1-4 somites, RNA in situ); 1 more
- pkd1b: (Segmentation:5-9 somites, RNA in situ) PMID:20335443
- slc2a12: (Segmentation:10-13 somites, RNA in situ); (Segmentation:1-4 somites, RNA in situ); 1 more
- lmo3: (Segmentation:5-9 somites, RNA in situ); (Gastrula:Bud, RNA in situ); 7 more
- marcksb: (Gastrula:90%-epiboly, RNA in situ) PMID:23537994
- fscn1a: (Segmentation:1-4 somites, RNA in situ) PMID:25607881
- nip7: (Segmentation:5-9 somites, RNA in situ); (Segmentation:1-4 somites, RNA in situ); 1 more
- mns1: (Segmentation:10-13 somites, RNA in situ); (Segmentation:1-4 somites, RNA in situ); 1 more
- ccnd1: (Segmentation:5-9 somites, RNA in situ); (Segmentation:1-4 somites, RNA in situ); 1 more
- pou5f3: (Gastrula:Bud, RNA in situ) PMID:7669688; (Segmentation:1-4 somites, RNA in situ) PMID:7669688; 2 more
- tle3a (TLE family member 3, transcriptional corepressor a): (Segmentation:1-4 somites, RNA in situ); (Segmentation:5-9 somites, RNA in situ); 1 more
- si:dkey-56m19.5: (Segmentation:5-9 somites, RNA in situ); (Segmentation:1-4 somites, RNA in situ); 1 more
- ntn1b: (Segmentation:5-9 somites, RNA in situ) PMID:15677724
- marcksl1a: (Segmentation:1-4 somites, RNA in situ); (Segmentation:10-13 somites, RNA in situ); 1 more
- sall4: (Segmentation:5-9 somites, RNA in situ); (Segmentation:10-13 somites, RNA in situ); 1 more
- fgfr2: (Segmentation:1-4 somites, RNA in situ); (Segmentation:5-9 somites, RNA in situ); 1 more
- serpine2: (Segmentation:1-4 somites, RNA in situ); (Segmentation:10-13 somites, RNA in situ); 1 more
- her15.1: (Segmentation:1-4 somites, RNA in situ) PMID:15716337; (Segmentation:1-4 somites, RNA in situ) PMID:20118921
- meis2a: (Segmentation:5-9 somites, RNA in situ); (Segmentation:10-13 somites, RNA in situ); 1 more
- gdf10a: (Segmentation:10-13 somites, RNA in situ); (Segmentation:1-4 somites, RNA in situ); 1 more
- gmnn (geminin DNA replication inhibitor): (Segmentation:1-4 somites, RNA in situ); (Segmentation:5-9 somites, RNA in situ); 1 more
- hsp90aa1.2: (Segmentation:1-4 somites, RNA in situ); (Segmentation:10-13 somites, RNA in situ); 1 more
- tdgf1: (Gastrula:50%-epiboly, RNA in situ); (Gastrula:75%-epiboly, RNA in situ); 5 more
- ptbp1b: (Segmentation:10-13 somites, RNA in situ); (Segmentation:5-9 somites, RNA in situ); 1 more
- cyp2p10: (Segmentation:1-4 somites, RNA in situ); (Segmentation:10-13 somites, RNA in situ); 1 more
- egr2b (early growth response 2b): (Gastrula:90%-epiboly, RNA in situ) PMID:15175248; (Segmentation:5-9 somites, RNA in situ) PMID:23078916; 7 more
- ralbp1: (Segmentation:1-4 somites, RNA in situ); (Segmentation:5-9 somites, RNA in situ); 1 more
- arl4ab: (Segmentation:5-9 somites, RNA in situ); (Segmentation:1-4 somites, RNA in situ); 1 more
- nrip1b: (Segmentation:1-4 somites, RNA in situ); (Segmentation:10-13 somites, RNA in situ); 1 more
- dnajb1b: (Gastrula:50%-epiboly, RNA in situ); (Gastrula:90%-epiboly, RNA in situ); 4 more
- mybbp1a: (Segmentation:1-4 somites, RNA in situ); (Segmentation:10-13 somites, RNA in situ); 1 more
- raraa: (Segmentation:10-13 somites, RNA in situ); (Segmentation:5-9 somites, RNA in situ); 4 more
- im:7160147: (Segmentation:10-13 somites, RNA in situ); (Segmentation:1-4 somites, RNA in situ); 1 more
- hes4: (Gastrula:Bud, RNA in situ) PMID:40228713; (Segmentation:5-9 somites, RNA in situ) PMID:15677724; 2 more
- olig2 (oligodendrocyte lineage transcription factor 2): (Segmentation:1-4 somites, RNA in situ) PMID:19425111; (Segmentation:1-4 somites, RNA in situ) PMID:12167410; 2 more
- greb1: (Segmentation:10-13 somites, RNA in situ); (Segmentation:5-9 somites, RNA in situ); 1 more
- rassf8b: (Segmentation:1-4 somites, RNA in situ); (Segmentation:5-9 somites, RNA in situ); 1 more
- axin2: (Segmentation:1-4 somites, RNA in situ); (Segmentation:5-9 somites, RNA in situ); 8 more
- unc119a2: (Gastrula:Bud, RNA in situ) PMID:31055152
- im:7138693: (Segmentation:5-9 somites, RNA in situ); (Segmentation:1-4 somites, RNA in situ); 1 more
- ccnb1: (Segmentation:5-9 somites, RNA in situ)
- tspan5a: (Segmentation:1-4 somites, RNA in situ); (Segmentation:5-9 somites, RNA in situ); 1 more
- tufm: (Segmentation:1-4 somites, RNA in situ); (Segmentation:10-13 somites, RNA in situ); 1 more
- daw1: (Segmentation:5-9 somites, RNA in situ); (Segmentation:1-4 somites, RNA in situ); 1 more
- igdcc4: (Segmentation:5-9 somites, RNA in situ); (Segmentation:1-4 somites, RNA in situ); 1 more
- tars1: (Segmentation:1-4 somites, RNA in situ); (Segmentation:10-13 somites, RNA in situ); 1 more
- crabp2b: (Gastrula:50%-epiboly, RNA in situ); (Gastrula:Shield, RNA in situ); 6 more
- gas7a: (Gastrula:Bud, RNA in situ) PMID:23086717
- homeza: (Segmentation:5-9 somites, RNA in situ); (Segmentation:1-4 somites, RNA in situ); 1 more
- phf21aa: (Segmentation:5-9 somites, RNA in situ); (Segmentation:1-4 somites, RNA in situ); 1 more
- hmx1: (Segmentation:5-9 somites, RNA in situ) PMID:23068565
- sema6d (semaphorin 6D): (Segmentation:5-9 somites, RNA in situ); (Segmentation:10-13 somites, RNA in situ); 1 more
- mthfd1b: (Segmentation:5-9 somites, RNA in situ); (Segmentation:10-13 somites, RNA in situ); 1 more
- zfp36l1b: (Segmentation:1-4 somites, RNA in situ); (Segmentation:10-13 somites, RNA in situ); 1 more
- inka1b: (Gastrula:Bud, RNA in situ); (Segmentation:10-13 somites, RNA in situ); 7 more
- hoxd4a: (Segmentation:10-13 somites, RNA in situ); (Segmentation:1-4 somites, RNA in situ); 1 more
- alcamb: (Gastrula:Bud, RNA in situ); (Segmentation:5-9 somites, RNA in situ); 3 more
- slc38a5b: (Gastrula:90%-epiboly, RNA in situ); (Gastrula:Shield, RNA in situ); 4 more
- olig3: (Gastrula:Bud, RNA in situ) PMID:19425111; (Segmentation:1-4 somites, RNA in situ) PMID:19425111
- cmpk1: (Segmentation:5-9 somites, RNA in situ); (Segmentation:1-4 somites, RNA in situ); 1 more
- boc: (Gastrula:90%-epiboly, RNA in situ) PMID:15776441; (Gastrula:Bud, RNA in situ) PMID:15776441; 5 more
- sp5a: (Gastrula:Bud, RNA in situ) PMID:36244503
- gli3: (Gastrula:Bud, RNA in situ) PMID:15617692
- st6gal2a: (Segmentation:1-4 somites, RNA in situ) PMID:20855889
- skida1: (Gastrula:75%-epiboly, RNA in situ); (Gastrula:Bud, RNA in situ); 7 more
- gmps (guanosine monophosphate synthase): (Segmentation:5-9 somites, RNA in situ); (Segmentation:1-4 somites, RNA in situ); 1 more
- mbd3b: (Segmentation:5-9 somites, RNA in situ); (Segmentation:1-4 somites, RNA in situ); 1 more
- hoxc4a: (Segmentation:5-9 somites, RNA in situ); (Segmentation:1-4 somites, RNA in situ); 1 more
- neurod4: (Gastrula:Bud, RNA in situ) PMID:21205785; (Gastrula:Bud, RNA in situ)
- pum3: (Gastrula:Germ-ring, RNA in situ); (Segmentation:10-13 somites, RNA in situ); 7 more
- im:7159036: (Segmentation:5-9 somites, RNA in situ); (Segmentation:1-4 somites, RNA in situ); 1 more
- scinla: (Gastrula:75%-epiboly, RNA in situ) PMID:12629212; (Gastrula:90%-epiboly, RNA in situ) PMID:12629212; 1 more
- rab2a: (Segmentation:1-4 somites, RNA in situ); (Segmentation:10-13 somites, RNA in situ); 1 more
- her4.1: (Gastrula:Bud, RNA in situ) PMID:10101116; (Gastrula:Bud, RNA in situ) PMID:31520602; 8 more
- ccnf: (Gastrula:90%-epiboly, RNA in situ); (Gastrula:50%-epiboly, RNA in situ); 4 more
- rasl11b: (Segmentation:1-4 somites, RNA in situ); (Segmentation:10-13 somites, RNA in situ); 1 more
- prickle1a: (Segmentation:5-9 somites, RNA in situ); (Segmentation:10-13 somites, RNA in situ); 2 more
- dact1: (Gastrula:Shield, RNA in situ); (Segmentation:10-13 somites, RNA in situ); 10 more
- rfc2: (Segmentation:10-13 somites, RNA in situ); (Segmentation:5-9 somites, RNA in situ); 1 more
- nkx2.2a: (Gastrula:Bud, RNA in situ)
- sb:cb631: (Segmentation:10-13 somites, RNA in situ); (Segmentation:5-9 somites, RNA in situ); 1 more
- st8sia2: (Gastrula:Germ-ring, RNA in situ); (Segmentation:10-13 somites, RNA in situ); 7 more
- gbx1: (Gastrula:90%-epiboly, RNA in situ); (Segmentation:10-13 somites, RNA in situ); 9 more
- hoxb1b (homeobox B1b): (Gastrula:50%-epiboly, RNA in situ); (Segmentation:1-4 somites, RNA in situ); 19 more
- dctpp1: (Segmentation:10-13 somites, RNA in situ); (Segmentation:5-9 somites, RNA in situ); 1 more
- barhl1b: (Gastrula:Bud, RNA in situ) PMID:15996547
- tubb4ba: (Gastrula:Bud, RNA in situ); (Segmentation:5-9 somites, RNA in situ); 7 more
- zeb1a: (Segmentation:1-4 somites, RNA in situ) PMID:23667256
- cox4i2 (cytochrome c oxidase subunit 4I2): (Segmentation:5-9 somites, RNA in situ); (Segmentation:1-4 somites, RNA in situ); 1 more
- pinx1: (Segmentation:10-13 somites, RNA in situ); (Segmentation:5-9 somites, RNA in situ); 1 more
- hey2: (Segmentation:5-9 somites, RNA in situ); (Segmentation:10-13 somites, RNA in situ); 2 more
- kctd15a: (Gastrula:Bud, RNA in situ) PMID:22348293; (Segmentation:1-4 somites, RNA in situ) PMID:20685732
- akap1b: (Segmentation:10-13 somites, RNA in situ); (Segmentation:5-9 somites, RNA in situ); 1 more
- pdcd11: (Segmentation:5-9 somites, RNA in situ); (Segmentation:10-13 somites, RNA in situ); 1 more
- mdfi: (Segmentation:5-9 somites, RNA in situ); (Segmentation:1-4 somites, RNA in situ); 1 more
- rrp12: (Segmentation:10-13 somites, RNA in situ); (Segmentation:1-4 somites, RNA in situ); 1 more
- ftsj3: (Segmentation:1-4 somites, RNA in situ); (Segmentation:5-9 somites, RNA in situ); 1 more
- nr6a1a: (Segmentation:1-4 somites, RNA in situ) PMID:16893969
- prickle2b: (Gastrula:Germ-ring, RNA in situ); (Gastrula:50%-epiboly, RNA in situ); 7 more
- cdkn1ca: (Segmentation:5-9 somites, RNA in situ) PMID:21147088
- hells: (Gastrula:Bud, RNA in situ); (Segmentation:10-13 somites, RNA in situ); 7 more
- nr6a1b: (Segmentation:1-4 somites, RNA in situ); (Segmentation:5-9 somites, RNA in situ); 1 more
- notch3: (Segmentation:5-9 somites, RNA in situ) PMID:18776899; (Segmentation:5-9 somites, RNA in situ) PMID:17826762
- ppp1r3ca: (Gastrula:50%-epiboly, RNA in situ); (Gastrula:75%-epiboly, RNA in situ); 7 more
- ackr3b: (Segmentation:10-13 somites, RNA in situ); (Segmentation:5-9 somites, RNA in situ); 1 more
- dnai7: (Segmentation:10-13 somites, RNA in situ); (Segmentation:5-9 somites, RNA in situ); 1 more
- hspa8: (Gastrula:Shield, RNA in situ) PMID:18356958; (Gastrula:75%-epiboly, RNA in situ) PMID:18356958; 4 more
- pdcd4a: (Segmentation:1-4 somites, RNA in situ); (Segmentation:10-13 somites, RNA in situ); 1 more
- nort: (Segmentation:1-4 somites, RNA in situ) PMID:17085079; (Gastrula:90%-epiboly, RNA in situ) PMID:17085079
- rrs1: (Segmentation:5-9 somites, RNA in situ); (Segmentation:10-13 somites, RNA in situ); 1 more
- nkx6-2: (Gastrula:Bud, RNA in situ) PMID:17307034
- metrn: (Segmentation:5-9 somites, RNA in situ)
- zbtb16a: (Segmentation:10-13 somites, RNA in situ); (Segmentation:1-4 somites, RNA in situ); 1 more
- dtl: (Segmentation:5-9 somites, RNA in situ); (Segmentation:10-13 somites, RNA in situ); 1 more
- ccl33.2: (Gastrula:Bud, RNA in situ) PMID:29760055
- ccn1: (Gastrula:75%-epiboly, RNA in situ) PMID:20503371
- meis3: (Gastrula:90%-epiboly, RNA in situ) PMID:21539831; (Segmentation:5-9 somites, RNA in situ); 1 more
- ddx18: (Segmentation:10-13 somites, RNA in situ); (Segmentation:1-4 somites, RNA in situ); 1 more
- sypl2b: (Segmentation:5-9 somites, RNA in situ); (Segmentation:1-4 somites, RNA in situ); 1 more
- rhoua: (Segmentation:10-13 somites, RNA in situ); (Segmentation:1-4 somites, RNA in situ); 1 more
- pou3f1: (Segmentation:5-9 somites, RNA in situ)
- rarab: (Segmentation:1-4 somites, RNA in situ); (Segmentation:1-4 somites, RNA in situ) PMID:16455309; 10 more
- hoxc8a: (Segmentation:5-9 somites, RNA in situ); (Segmentation:1-4 somites, RNA in situ); 1 more
- lars1b: (Segmentation:5-9 somites, RNA in situ); (Segmentation:1-4 somites, RNA in situ); 1 more
- her4.2: (Segmentation:5-9 somites, RNA in situ); (Segmentation:5-9 somites, RNA in situ) PMID:15890328; 3 more
- meis1b: (Gastrula:50%-epiboly, RNA in situ); (Gastrula:90%-epiboly, RNA in situ); 7 more
- tead1a: (Segmentation:5-9 somites, RNA in situ); (Segmentation:1-4 somites, RNA in situ); 1 more
- adarb1a: (Gastrula:Bud, RNA in situ) PMID:24818983
- sb:cb100 (sb:cb100): (Segmentation:5-9 somites, RNA in situ); (Segmentation:10-13 somites, RNA in situ); 1 more
- s1pr2: (Gastrula:Germ-ring, RNA in situ); (Segmentation:5-9 somites, RNA in situ); 7 more
- lhfpl2b (LHFPL tetraspan subfamily member 2b): (Segmentation:10-13 somites, RNA in situ); (Segmentation:5-9 somites, RNA in situ); 1 more
- cdk5: (Segmentation:1-4 somites, RNA in situ) PMID:17178437
- rbp5 (retinol binding protein 1a, cellular): (Segmentation:10-13 somites, RNA in situ); (Segmentation:5-9 somites, RNA in situ); 1 more
- nlk1: (Segmentation:1-4 somites, RNA in situ) PMID:20118921
- crabp2a: (Segmentation:1-4 somites, RNA in situ) PMID:15661643; (Segmentation:1-4 somites, RNA in situ); 9 more
- lrrc4.1: (Segmentation:1-4 somites, RNA in situ); (Segmentation:5-9 somites, RNA in situ); 1 more
- zic3: (Segmentation:5-9 somites, RNA in situ); (Gastrula:75%-epiboly, RNA in situ); 8 more
- dld: (Segmentation:5-9 somites, RNA in situ) PMID:17826762; (Segmentation:5-9 somites, RNA in situ) PMID:9425132; 3 more
- hoxc6b: (Segmentation:10-13 somites, RNA in situ); (Segmentation:5-9 somites, RNA in situ); 1 more
- hesx1: (Gastrula:75%-epiboly, RNA in situ); (Segmentation:1-4 somites, RNA in situ) PMID:10529416; 6 more
- im:7136258 (im:7136258): (Segmentation:1-4 somites, RNA in situ); (Segmentation:10-13 somites, RNA in situ); 1 more
- dlx3b (distal-less homeobox 3b): (Segmentation:1-4 somites, RNA in situ) PMID:21425078; (Gastrula:90%-epiboly, RNA in situ) PMID:19380582; 42 more
- zeb2a (zinc finger E-box binding homeobox 2a): (Segmentation:10-13 somites, RNA in situ); (Segmentation:5-9 somites, RNA in situ); 1 more
- ndr2: (Gastrula:75%-epiboly, RNA in situ) PMID:10572031
- mych: (Segmentation:5-9 somites, RNA in situ); (Gastrula:Bud, RNA in situ)
- eya2: (Segmentation:5-9 somites, RNA in situ); (Segmentation:10-13 somites, RNA in situ); 1 more
- fgf8a: (Gastrula:Shield, RNA in situ); (Gastrula:Germ-ring, RNA in situ); 10 more
- khdrbs1b: (Segmentation:1-4 somites, RNA in situ); (Segmentation:5-9 somites, RNA in situ); 1 more
- polr3gla: (Segmentation:5-9 somites, RNA in situ); (Segmentation:10-13 somites, RNA in situ); 1 more
- gbx2 (gastrulation brain homeobox 2): (Gastrula:90%-epiboly, RNA in situ); (Gastrula:Bud, RNA in situ) PMID:16958103; 4 more
- srrm4: (Segmentation:5-9 somites, RNA in situ); (Segmentation:1-4 somites, RNA in situ); 1 more
- trim71: (Segmentation:10-13 somites, RNA in situ); (Gastrula:75%-epiboly, RNA in situ) PMID:24516585; 2 more
- rhbdl3 (rhomboid, veinlet-like 3 (Drosophila)): (Segmentation:1-4 somites, RNA in situ); (Segmentation:5-9 somites, RNA in situ); 1 more
- fanca: (Segmentation:1-4 somites, RNA in situ) PMID:19101574; (Segmentation:5-9 somites, RNA in situ) PMID:19101574; 1 more
- tbx2b: (Segmentation:5-9 somites, RNA in situ) PMID:18385257
- rhoub (ras homolog family member Ub): (Segmentation:10-13 somites, RNA in situ); (Segmentation:5-9 somites, RNA in situ); 1 more
- unc119b: (Gastrula:Bud, RNA in situ) PMID:31055152
- tenm3: (Segmentation:10-13 somites, RNA in situ); (Segmentation:1-4 somites, RNA in situ); 1 more
- mn1b: (Gastrula:90%-epiboly, RNA in situ); (Gastrula:75%-epiboly, RNA in situ); 7 more
- irx1b: (Segmentation:5-9 somites, RNA in situ) PMID:16217788; (Segmentation:1-4 somites, RNA in situ) PMID:16217788; 1 more
- pvrl2l: (Segmentation:1-4 somites, RNA in situ); (Segmentation:10-13 somites, RNA in situ); 1 more
- calm2b: (Segmentation:10-13 somites, RNA in situ); (Segmentation:5-9 somites, RNA in situ); 1 more
- neurod1: (Segmentation:1-4 somites, RNA in situ) PMID:9409673; (Segmentation:5-9 somites, RNA in situ) PMID:9733104; 2 more
- celsr2: (Segmentation:5-9 somites, RNA in situ) PMID:35213071
- fgf13b: (Segmentation:5-9 somites, RNA in situ); (Segmentation:10-13 somites, RNA in situ); 1 more
- ppan: (Segmentation:10-13 somites, RNA in situ); (Gastrula:Bud, RNA in situ); 7 more
- irx7: (Gastrula:Shield, RNA in situ); (Gastrula:Bud, RNA in situ) PMID:16217788; 8 more
- fzd3a: (Segmentation:1-4 somites, RNA in situ) PMID:23349976
- pax6a: (Segmentation:5-9 somites, RNA in situ); (Gastrula:75%-epiboly, RNA in situ) PMID:10572031; 4 more
- nsd2: (Gastrula:90%-epiboly, RNA in situ); (Gastrula:Shield, RNA in situ); 7 more
- tube1: (Segmentation:5-9 somites, RNA in situ); (Segmentation:1-4 somites, RNA in situ); 1 more
- vgll4l: (Segmentation:5-9 somites, RNA in situ) PMID:29454044
- nrp2b: (Segmentation:1-4 somites, RNA in situ); (Segmentation:10-13 somites, RNA in situ); 1 more
- rax: (Gastrula:75%-epiboly, RNA in situ) PMID:15996547; (Segmentation:5-9 somites, RNA in situ) PMID:21467072; 7 more
- lsg1 (large 60S subunit nuclear export GTPase 1): (Segmentation:5-9 somites, RNA in situ); (Segmentation:10-13 somites, RNA in situ); 1 more
- foxd3 (forkhead box D3): (Segmentation:1-4 somites, RNA in situ) PMID:25607881; (Segmentation:1-4 somites, RNA in situ) PMID:23091072; 5 more
- lingo1b: (Gastrula:Shield, RNA in situ); (Gastrula:75%-epiboly, RNA in situ); 4 more
- igdcc3 (immunoglobulin superfamily, DCC subclass, member 3): (Segmentation:10-13 somites, RNA in situ); (Segmentation:5-9 somites, RNA in situ); 1 more
- pfkfb4b: (Gastrula:Shield, RNA in situ); (Segmentation:5-9 somites, RNA in situ); 7 more
- sox11b: (Segmentation:1-4 somites, RNA in situ) PMID:10741422
- sfrp1a: (Gastrula:Bud, RNA in situ) PMID:16854974; (Gastrula:Bud, RNA in situ) PMID:16545988; 1 more
- eif3ja: (Segmentation:5-9 somites, RNA in situ); (Segmentation:1-4 somites, RNA in situ); 1 more
- bysl: (Segmentation:10-13 somites, RNA in situ); (Segmentation:1-4 somites, RNA in situ); 1 more
- ncam1a: (Segmentation:10-13 somites, RNA in situ); (Segmentation:5-9 somites, RNA in situ); 1 more
- im:7160636: (Segmentation:5-9 somites, RNA in situ); (Segmentation:10-13 somites, RNA in situ); 1 more
- im:7138882: (Segmentation:10-13 somites, RNA in situ); (Segmentation:1-4 somites, RNA in situ); 1 more
- rasgef1ba: (Segmentation:1-4 somites, RNA in situ); (Segmentation:5-9 somites, RNA in situ); 1 more
- msh6: (Segmentation:10-13 somites, RNA in situ); (Segmentation:1-4 somites, RNA in situ); 1 more
- ascl1a (achaete-scute family bHLH transcription factor 1a): (Gastrula:Bud, RNA in situ) PMID:30358936
- znf281b: (Segmentation:5-9 somites, RNA in situ); (Segmentation:10-13 somites, RNA in situ); 1 more
- tfap2a: (Segmentation:1-4 somites, RNA in situ) PMID:23028350; (Gastrula:Bud, RNA in situ) PMID:23028350
- mtmr8: (Gastrula:90%-epiboly, RNA in situ); (Gastrula:75%-epiboly, RNA in situ); 4 more
- sb:cb951: (Segmentation:10-13 somites, RNA in situ); (Segmentation:5-9 somites, RNA in situ); 1 more
- im:7145019: (Segmentation:1-4 somites, RNA in situ); (Segmentation:10-13 somites, RNA in situ); 1 more
- dusp4: (Segmentation:10-13 somites, RNA in situ); (Segmentation:1-4 somites, RNA in situ); 1 more
- si:ch211-152c2.3: (Segmentation:1-4 somites, RNA in situ); (Segmentation:10-13 somites, RNA in situ); 1 more
- hspb1: (Gastrula:Bud, RNA in situ) PMID:16326146
- wdr12: (Gastrula:90%-epiboly, RNA in situ); (Gastrula:75%-epiboly, RNA in situ); 7 more
- meis2b: (Segmentation:10-13 somites, RNA in situ); (Segmentation:5-9 somites, RNA in situ); 1 more
- mrps27: (Segmentation:10-13 somites, RNA in situ); (Segmentation:1-4 somites, RNA in situ); 1 more
- glcea (glucuronic acid epimerase a): (Segmentation:10-13 somites, RNA in situ); (Segmentation:5-9 somites, RNA in situ); 1 more
- dennd5b: (Segmentation:5-9 somites, RNA in situ)
- sb:cb439: (Gastrula:50%-epiboly, RNA in situ); (Gastrula:Germ-ring, RNA in situ); 7 more
- her8a: (Gastrula:Germ-ring, RNA in situ); (Gastrula:75%-epiboly, RNA in situ); 4 more
- ngfb: (Segmentation:1-4 somites, RNA in situ); (Segmentation:5-9 somites, RNA in situ); 1 more
- stox1 (storkhead box 1): (Segmentation:10-13 somites, RNA in situ); (Segmentation:5-9 somites, RNA in situ); 1 more
- gnav1: (Segmentation:5-9 somites, RNA in situ) PMID:38727814
- dnajc2 (DnaJ heat shock protein family (Hsp40) member C2): (Segmentation:10-13 somites, RNA in situ); (Segmentation:1-4 somites, RNA in situ); 1 more
